Organism: Mus musculus
Source: MSigDB 2026.2.Mm, Mammalian Phenotype Ontology

Members (467):
4931422A03Rik Acp2 Actr8 Adam17 Adamts7 Adamtsl4 Aftph Ago2 Agtr1a Akr1c19 Aldh3a2 Amt Anapc7 Ank1 Ankrd9 Ap4e1 Apex2 Arhgap21 Arhgef1 Arid3a Arid4a Asah1 Atn1 Atosb Atp11c
Atp13a3 Atp8a1 Atp8b1 Atpaf1 B4galt1 BC049715 Bcl2l11 Bcl6b Blvra Bmp4 Bmp7 Bnip2 Bnip3l Bpgm Bscl2 Bub1b C3 C9orf72 Casp8 Cblif Ccbe1 Ccdc183 Ccnt1 Cd33 Cd59b
Cdc20b Cdk12 Cdk5rap2 Cdk6 Cdyl2 Cfb Cfhr1 Chd2 Chrna5 Ciao2a Ciapin1 Cibar1 Cldn12 Cldn13 Clec10a Clec4g Cog6 Col4a1 Col4a2 Col4a5 Commd9 Comt Coro1c Cpeb4 Crabp2
Csnk1g3 Ctnna2 Ctsa Cuedc1 Cyb561 Dbnl Dcaf11 Dcc Dcdc2b Ddah1 Ddrgk1 Deup1 Dhfr Dhx15 Dhx38 Dhx40 Dido1 Dlgap4 Dmgdh Dnajc11 Dnase2a Dnttip1 Dock6 Dph6 Dpp9
Dpy19l3 Duoxa2 Dusp16 Dynlt4 E2f4 Edc4 Egln1 Eipr1 Elk4 Emcn Eme1 Emg1 Eml1 Enam Ep400 Epas1 Epb42 Epor Eps8l2 Ercc2 Ercc5 Esr2 Esyt3 Etv6 Exoc6
Ezh1 Fabp7 Fam107b Fam110b Fam163a Fam221a Fam53b Fam83g Fancd2 Fbxo11 Fbxo7 Fbxw7 Fdx2 Fech Fermt3 Fes Fgfrl1 Fhip1a Fibp Foxn2 Foxo1 Foxo3 Foxp3 G6pdx Gata1
Gba1 Gfi1b Ggct Gigyf2 Gimap5 Gimap8 Gm5127 Gmds Gna11 Gnao1 Gng12 Gnl1 Golga5 Gpalpp1 Gpi1 Gpr183 Gpr22 Gpx7 Gsdma3 Gse1 Gt(ROSA)26Sor Gulo Hbq1a Hcfc1 Hddc2
Heph Hgf Hint1 Hk1 Hmbs Hmgb3 Hmgn5 Hmox1 Hoxb4 Hprt1 Hsd17b1 Hyal2 Id1 Ifng Ikzf1 Il10 Il1a Il2 Il2ra Ing5 Inhbb Ints3 Irag1 Ireb2 Irf2bp2
Irf8 Irgm1 Irgq Itga2b Itgb3 Jak1 Jak2 Jarid2 Kcnb2 Kcne2 Kcnn4 Kctd1 Kctd11 Kctd9 Keg1 Kit Kitl Klf1 Klf13 Klf3 Klhl18 Kmt2a Kmt2b Kmt2d Kmt2e
Knstrn Lama4 Lca5l Lcn2 Ldha Lgmn Lig1 Lmo2 Lmod3 Lpcat2 Lrfn2 Lrfn5 Lrrc38 Lrrcc1 Lsm14a Luc7l Luc7l3 Lyn Magix Mccc2 Mcm3 Mdm2 Mdm4 Med10 Mettl16
Mettl5 Mfsd2b Mideas Mir144 Mir146 Mir451a Mki67 Mmaa Mocos Morc3 Mpl Mpv17 Mrps18c Msi2 Msn Mta3 Mtpap Mttp Mtus1 Myb Mybbp1a Myh1 Myo1c Myo1e Mysm1
Naaa Nae1 Ncor1 Ndufs3 Ndufv1 Nfe2l2 Nfkb1 Nfx1 Nherf2 Nlrp3 Nmnat3 Npepps Npr3 Nsun2 Nsun5 Nxpe5 Ociad1 Ogdh Osm Osmr Ovol1 Pank3 Pbx1 Pcdhb22 Pdik1l
Peds1 Pfdn1 Pgam5 Pgc Pgm3 Phf8 Phkg2 Pi4ka Picalm Piezo1 Pik3c2a Pkd1 Pklr Pla2g4a Plaur Plcd1 Polg Ppia Ppp1r15b Prf1 Prkaa1 Prkab1 Prkag1 Prkcd Prkdc
Prkg1 Prmt7 Prom2 Prpf40a Pstpip2 Ptchd1 Ptpn18 Ptpn2 Pus1 Rab27a Rab2a Rab3c Rab3il1 Rab5a Rac1 Rad1 Ranbp10 Rapgef2 Rasa3 Rassf2 Rb1 Rft1 Rhbdl2 Rhpn1 Ric1
Rln3 Rnf168 Rnf24 Rpa1 Rpl27a Rps12 Rps19 Rreb1 Runx1 Rxfp2 Samd1 Senp1 Setd6 Sf3b1 Sgpl1 Shank2 Sik3 Sin3b Sipa1 Skida1 Slc11a2 Slc19a2 Slc20a1 Slc28a1 Slc29a1
Slc29a3 Slc38a10 Slc40a1 Slc4a1 Slc6a6 Slc7a1 Slfn14 Slx4 Smap1 Smc5 Smoc1 Snrnp40 Snx27 Socs3 Sod1 Spi1 Spink2 Spta1 Sptb Stau2 Steap3 Sting1 Stx11 Stx2 Svep1
Syn3 Synpo2 Tcim Tent5c Tet2 Tfr2 Tfrc Tgm2 Thap11 Tiparp Tmcc2 Tmem212 Tmem248 Tmem72 Tmem97 Tmod2 Tmod3 Tmprss6 Tnip1 Tnks Tnrc6a Topors Tpgs2 Tpi1 Tpo
Tppp Trank1 Trappc2l Trf Trip13 Trp53 Tspan33 Tspo2 Tstd1 Ttc39c Ttc7 Tusc2 Twsg1 Txnl1 Ubac1 Ube2i Ube2j2 Uckl1 Ucp1 Unk Usp1 Vegfb Vhl Vkorc1l1 Wars1
Wdfy4 Wdr45 Wdr53 Wdr59 Xpo7 Ydjc Yipf5 Zc3h11a Zfp276 Zfp28 Zfp36l2 Zfp532 Zfp574 Zfp760 Zfp950 Zfpm1 Zswim1

Set: MP_ABNORMAL_ERYTHROCYTE_CELL_NUMBER
altered number of the cells that transport oxygen, red blood cells, per unit
Exact source: MP:0001586
